neurotrophin binding (GO:0043121)
Homo sapiens, miEAA, GO Annotations indirect mature

microRNAs (77):
hsa-miR-125a-5p hsa-miR-125b-5p hsa-miR-1275 hsa-miR-1277-5p hsa-miR-128-3p hsa-miR-1321 hsa-miR-133a-3p hsa-miR-145-3p hsa-miR-149-3p hsa-miR-151a-3p hsa-miR-185-5p hsa-miR-1909-3p hsa-miR-190a-3p hsa-miR-192-3p hsa-miR-1972 hsa-miR-198 hsa-miR-200c-3p hsa-miR-204-5p hsa-miR-22-3p hsa-miR-2392 hsa-miR-296-5p hsa-miR-3179 hsa-miR-3202 hsa-miR-330-3p hsa-miR-335-5p
hsa-miR-345-5p hsa-miR-3605-5p hsa-miR-363-5p hsa-miR-384 hsa-miR-3978 hsa-miR-410-3p hsa-miR-4270 hsa-miR-4441 hsa-miR-4525 hsa-miR-4651 hsa-miR-4665-5p hsa-miR-4723-5p hsa-miR-4728-5p hsa-miR-4739 hsa-miR-4747-5p hsa-miR-4756-5p hsa-miR-4776-3p hsa-miR-485-3p hsa-miR-5010-5p hsa-miR-5011-5p hsa-miR-509-3p hsa-miR-5196-5p hsa-miR-5698 hsa-miR-581 hsa-miR-608
hsa-miR-6132 hsa-miR-615-3p hsa-miR-617 hsa-miR-625-5p hsa-miR-6507-3p hsa-miR-6511b-5p hsa-miR-6516-5p hsa-miR-6722-3p hsa-miR-6732-5p hsa-miR-6745 hsa-miR-6752-5p hsa-miR-6754-5p hsa-miR-6785-5p hsa-miR-6811-5p hsa-miR-6825-5p hsa-miR-6836-5p hsa-miR-6842-5p hsa-miR-6870-5p hsa-miR-6883-5p hsa-miR-6894-5p hsa-miR-7106-5p hsa-miR-7110-5p hsa-miR-7111-5p hsa-miR-7113-5p hsa-miR-765
hsa-miR-9-5p hsa-miR-9500
